# hair follicle maturation (GO:0048820)

Organism: Mus musculus
Source: miEAA, GO Annotations indirect mature

microRNAs (23):
- mmu-miR-103-3p
- mmu-miR-128-3p
- mmu-miR-133a-5p
- mmu-miR-137-3p
- mmu-miR-149-5p
- mmu-miR-15a-5p
- mmu-miR-17-5p
- mmu-miR-181a-5p
- mmu-miR-185-5p
- mmu-miR-223-3p
- mmu-miR-24-3p
- mmu-miR-301b-3p
- mmu-miR-329-3p
- mmu-miR-340-5p
- mmu-miR-3473a
- mmu-miR-34b-5p
- mmu-miR-362-3p
- mmu-miR-5099
- mmu-miR-541-5p
- mmu-miR-741-3p
- mmu-miR-758-3p
- mmu-miR-882
- mmu-miR-9-5p
